Organism: Homo sapiens
Source: Gene Ontology annotations
Aspect: molecular function
Evidence codes: IBA biological aspect of ancestor; IDA direct assay; IEA electronic annotation; IMP mutant phenotype; ISS sequence or structural similarity

Genes annotated directly (11):
- BIRC5 (baculoviral IAP repeat containing 5): enables, IMP PMID:9859993
- CD27 (CD27 molecule): enables, IDA PMID:12324477
- GAS6 (growth arrest specific 6): enables, IDA PMID:16723520
- NAIP (NLR family apoptosis inhibitory protein): enables, IEA
- NOL3 (nucleolar protein 3): enables, IDA PMID:9560245; IBA
- PRDX3 (peroxiredoxin 3): enables, IMP PMID:18262354
- PRDX5 (peroxiredoxin 5): enables, IMP PMID:18262354
- SERPINB9 (serpin family B member 9): enables, IDA PMID:10790428; IMP PMID:17479112
- TNFAIP8 (TNF alpha induced protein 8): enables, IMP PMID:10644768; IBA
- TNFSF14 (TNF superfamily member 14): enables, IDA PMID:12393901
- VIL1 (villin 1): enables, ISS; IEA

Genes annotated directly: enables, IBA (5):
- BIRC7 (baculoviral IAP repeat containing 7)
- BIRC2 (baculoviral IAP repeat containing 2)
- BIRC3 (baculoviral IAP repeat containing 3)
- BIRC8 (baculoviral IAP repeat containing 8)
- XIAP (X-linked inhibitor of apoptosis)

GO term: cysteine-type endopeptidase inhibitor activity involved in apoptotic process
Binds to and stops, prevents or reduces the activity of a cysteine-type endopeptidase involved in the apoptotic process.
Identifier: GO:0043027
Parent terms: is a cysteine-type endopeptidase regulator activity involved in apoptotic process
